bronchus carcinoma
Rattus norvegicus, Alliance of Genome Resources disease annotations

A bronchus cancer that has material basis in epithelial cells.

Identifier: DOID:3904
Synonyms: BC - bronchogenic carcinoma; Bronchial Carcinoma; bronchial carcinomas; Bronchogenic Carcinoma; bronchogenic carcinomas
Parent terms: is a bronchus cancer; is a carcinoma
Child terms with annotated genes: lung non-small cell carcinoma (399); lung small cell carcinoma (44)
Further genes annotated only to more specific terms: 409
Evidence codes: IEA electronic annotation

Associated genes (4):
- Gstp1 (glutathione S-transferase pi 1): marker via orthology, IEA based on GSTP1 (Hsa)
- Icam1 (intercellular adhesion molecule 1): marker via orthology, IEA based on ICAM1 (Hsa)
- Il10 (interleukin 10): marker via orthology, IEA based on IL10 (Hsa)
- Il1rn (interleukin 1 receptor antagonist): marker via orthology, IEA based on IL1RN (Hsa)
